Organism: Homo sapiens
Source: DIANA-TarBase v9

Targets supported by HITS-CLIP (508):
AHCYL1, DHX33, TMEM132B, FCGBP, CEP350, MYCN, LNPEP, SIK2, SCUBE1, NSF, ITPRID2, RCAN2, ZSWIM6, GPI, NUP98, FBXW2, RALGAPA2, PLTP, EMC1, DST, UCK2, PDCD11, SMC4, PIKFYVE, USP7,
NDEL1, NRXN3, FUBP1, NR4A1, SRGAP1, NUMA1, ZC3H13, IFRD1, TCTN3, ZNF343, CIC, PRPF39, LARP1, LRP1B, SLK, STMN2, UBR4, GOLGA8A, ENSG00000260371, ARFGAP1, IDI1, PARD3, MAGI3, GAPVD1, BCOR,
PEPD, STT3A, CTCF, RREB1, RALGAPA1, DPY19L1, SRSF3, CEBPD, SNX2, DOCK3, EFTUD2, CHTF8, DMXL1, REV3L, PAN3, LRIG1, RNF31, ENSG00000285625, BHLHE22, CHST1, LRP1, COL27A1, KLHL18, COP1, ZCCHC14,
NIPAL2, RASA1, TMEM91, DYNLL2, HEXIM1, EPHX1, THRA, SETD2, ZFC3H1, TLR4, ADPRH, HYAL2, NTRK2, JUND, PDK3, PCDHGB6, FAM20B, CLPTM1, ITPR1, AKAP10, SMAD2, NCOA4, SLC9A6, NRXN1, BLTP2,
AFF2, PIM3, MLEC, PCNX1, TUT4, FAT4, PCDHGA6, CREBRF, PCDHGA4, ENSG00000258465, SLC71A1, DDX17, DPP8, SECISBP2L, BRWD3, YPEL2, RMDN2, HTATSF1, ENSG00000269307, PCM1, TMED7, ASPN, MARCHF6, PCDHGB5, NDUFS4,
RAF1, HMGB1, CPD, NECAB1, NISCH, NUP155, GPD2, PRMT5, GSR, HSPA1B, DBN1, NFAT5, JAKMIP2, PCDHGA5, ENSG00000259529, PPP2R2A, HIVEP2, SCN2A, TPM3, XPO4, PRRC2B, ETNK1, DDX50, NACA, TCEAL8,
SNX25, TRIP12, AGO2, HNRNPA1, NRAP, TNRC18, PTP4A2, PANX1, RPS17, TET2, PNLIPRP1, RNF145, GUCY1A1, ESRP2, PMP2, SYBU, KDM2B, STK40, SECISBP2, WIPF1, FXYD7, PCDHGC5, DYRK1A, GOLGA2, UNC5D,
DNAJC21, PC, ADNP2, ATG13, FGF12, KMT2D, NSD1, RBM23, HOXA11, SYAP1, RPS6, CDC23, PCDHGA1, SRSF5, CNOT11, RPL10A, KLF9, PCDHGA12, DCP1B, CNNM2, MRPL43, NFE2L1, HSPA4, CAPRIN1, AFF4,
MSH6, TBC1D13, LCOR, RGL1, ARFGEF3, PIK3R1, GRB2, PCDHGA9, FNDC3A, LUZP1, MAPK8IP3, SLC40A1, KDM5D, CDAN1, OSBPL9, KIF5A, ATG9A, CTH, TNRC6B, NUP133, MON2, CNOT6L, SAV1, EEA1, BMP7,
HEY2, POGZ, IKBKB, ARK2N, HIBADH, KLHL29, NFATC1, PPP2R2D, ILF3, HMCES, KRT7, POLR2E, MTCH1, ADD3, PNMA8A, ECPAS, GLI3, SYNJ2BP-COX16, ERBIN, LRRC45, SEPTIN11, SMARCC1, ADIPOR1, TMED10, PNPLA2,
UBE3A, HTT, MYCBP2, SOCS5, WNK1, SIRPA, PURA, ADGRB3, PPP2R2C, NUB1, GCN1, KPNA3, ARL8B, IK, HNRNPUL2-BSCL2, DARS1, CASQ2, UBE4A, SEPTIN6, LRRC7, GLG1, IFT20, PRRC2C, HERC1, GSPT1,
MAFB, PCDH1, HSP90B1, NPRL3, TPM2, ATRX, DNM1L, CDKL2, MOB3B, CYLD, POU3F2, KIF1B, USP48, MOSPD1, SYNPO2, PHIP, ECE1, NF1, PCDHGB3, SMURF1, DENND4B, ACVR1B, CTNNA2, MBD2, GPR45,
CCDC117, PCDHGC4, PMPCB, ENSG00000260836, CREB3L2, METAP2, EHD3, PTPRO, EPB41L1, DPYSL5, MAGI2, TMED7-TICAM2, SEZ6L, ENPP1, PWWP2A, CNTNAP4, EPHA7, PCDHGA8, C11orf68, FAM199X, LPP, EXOC6, SMARCA1, DSTN, NCOA2,
MAPK9, GET1-SH3BGR, MITF, RC3H2, CENATAC, ANXA7, ACSL3, NALF1, CHERP, CALU, CHD8, GEMIN5, PGM3, CCDC30, MMADHC, ENSG00000288640, DYNC1H1, CCDC88A, PKD1, ACLY, TAOK1, MPHOSPH9, OGFRL1, ARL4A, ADK,
SPRED1, DNAJC6, ADCY1, TMEFF1, ZC3H4, PDGFRB, ATP6V1A, MAT2A, PDCL3, LDB1, PSMG2, RNF113A, CASP2, FNBP1, TOMM20, YWHAQ, KDM6B, SLCO4A1, RGCC, MSANTD3-TMEFF1, LARS2, SLC7A5, GET1, INSIG1, GTF2A1,
CADPS2, ZFHX3, PCDHGC3, C11orf87, CXXC1, LRRK2, HECW1, STX4, MAST3, RGS7, MYO5A, TAF1B, TCF12, TPR, HECTD4, SALL1, ZZEF1, NEK7, MET, LTV1, ZDHHC20, PPWD1, PRPF8, PTCD3, NBEA,
PCDHGA7, EXOSC10, ENSG00000283761, PRKAG2, PCDHGA3, COX16, BMERB1, EIF3A, HEXA, SESN3, BARD1, PCDHGA11, ERI3, BCR, MLLT6, DSP, DOCK5, DCAF8, RPS9, DENND1A, MTREX, TMEM179B, PCDHGB2, ZYG11B, SOX11,
GAD2, CSTF3, ZNF462, UBQLN1, SCOC, NFYB, SEC61A2, GLS, GRIA1, UBE2W, GABRA1, CCDC85B, BECN1, HEATR5B, ACTR2, USP42, CUL2, PCDHGA10, CCSER1, AKAP11, PCDHGB4, STUB1, USP2, ANKRD12, STC1,
ZNF24, DCPH1, GK, ZMYND11, TRIM23, GRM5, PLK2, KLHL11, MTSS2, HSPA1A, OPA1, SRP68, RNF20, TTN, CAND1, EIF4ENIF1, PCDHGB7, RHOB, HOMEZ, PCDHGB1, NCOA3, SPARC, UBE2K, SOD1, VAC14,
PTPN13, ZFX, TGDS, PDIK1L, HERC2, PCDHGA2, ENSG00000259900, EPHA5, BHLHE40, VPS50, NEFM, PCBP2, HNRNPUL2, BABAM1, KCNMA1, PTEN, NIM1K, TRIO, ACAD9, RNF40, PGD, MCM6, SMG8, TLCD5, LAP3,
YEATS2, CNTN1, COG8, GNB1, AKIRIN2, MED12, H2AC25, MLLT10

Targets supported by HITS-CLIP, PAR-CLIP (1):
HECTD1

Targets supported by HITS-CLIP, qCLASH (1):
- H1-3 (H1.3 linker histone, cluster member)

Targets supported by PAR-CLIP (31):
ABHD12, AKAP12, CEBPB, CLTC, DAB2IP, DCK, DDX39A, DNM2, EIF1, FCHSD2, FREM2, GNL3, HMMR, MN1, NAP1L4, NHLRC3, NUP205, PLAG1, RAD21, RSBN1, SENP5, SLC25A6, SLC5A3, SRC, THRAP3,
TIMM44, TMEM18, UBAP1, YAP1, ZFP36L1, ZSWIM1

Targets supported by qCLASH (3):
- CHD2 (chromodomain helicase DNA binding protein 2)
- FNIP1 (folliculin interacting protein 1)
- ZDHHC12 (zDHHC palmitoyltransferase 12)

microRNA: hsa-miR-99a-3p
